Organism: Homo sapiens
Source: ChEA3 tissue library, urinary
Content: genes co-expressed with the factor in samples of this tissue

Co-expressed genes (300):
LPAR2, CDH24, ANO8, COL9A2, CACNB3, B4GALNT4, ARHGAP33, TNFRSF25, MIB2, UNCX, RHPN1, PCBP4, CACNB1, MMP23B, PLPPR3, PLA2G4B, GPR173, GIGYF1, ECEL1, PACS2, SHISA8, REC8, ATAT1, SCX, SYNGAP1,
ACAP3, GABBR1, FGF17, EFS, ULK1, SIX5, MATCAP1, EBF4, CCDC154, PIANP, HOXC6, C20orf96, PRR36, SIX2, PAX2, CDK10, PLXNA3, RP13-608F4.5, NNAT, PCED1A, AGER, FBN3, AKAP8L, IZUMO4, DISP3,
ZNF692, HOXB5, CNTFR, TSPOAP1, HOXC5, C1orf159, DNM1, HEXD, H2BW2, TRPM5, SLIT1, PTOV1, ZSCAN1, UNC5B, CYTH2, SHD, MAGED4B, EYA1, CCNL2, BRSK1, DMPK, CROCC, CORO6, NPIPA1, NLGN2,
HOXD9, SIN3B, GNB3, CBX8, ZNF517, GOLGA2P7, TSC2, PI4KAP2, MEOX1, WASH2P, FHIP2B, COL13A1, ST8SIA2, UBALD1, CRTC1, CLASRP, PNKP, LENG8, AHDC1, COL2A1, CTD-2521M24.13, KCNN1, PPP2R3B, PLEKHG2, MSI1,
HOXD10, AC093838.4, C2CD4C, PABPN1, GPC2, GGA1, CPNE7, SEMA4C, CEP164, ATXN7L2, EVL, IP6K2, SPPL2B, MXD3, PRRT2, TRIM45, MDK, HOXC8, SRF, ZSWIM4, ATN1, CHRNA7, ANKRD11, LRCH4, ELAVL4,
BGLAP, STOX2, SSBP4, MEF2B, UCKL1, RP4-669L17.8, MZF1, ADM5, MEX3A, BICRA, ZNF516, COL11A2, FAM193B, SCNN1D, ROR2, SHC2, HOXC4, CCDC74B, CCDC88C, HOXA5, USP42, UNK, WASH7P, NPIPA7, ADAMTS13,
ADGRL1, AC138969.4, GOLGA6L9, PABPC1L, DLG4, ATG4B, MAP2K7, OR52R1, DMRT3, YJU2B, KMT5C, KDM2B, TJAP1, FGD1, PRSS50, DCAF15, ZNF385C, MAMDC4, PILRB, OR51A7, RGS12, FIZ1, CASP9, CDH15, MAPK8IP3,
MEIS3, BAHCC1, RP11-57G22.1, PCDHGC3, PLD2, EGFL8, PLCG1, SEMA3F, CNTROB, PLEKHG4B, CTC-281F24.5, TTC28, ETV4, RP11-231C14.4, BMPER, FTH1P6, CDK5RAP3, ANKRD13B, CHRNA1, CEACAM19, ZNF496, WASH6P, SMARCA4, COL9A1, PCDH15,
WDR6, RFX1, C1QTNF4, TMEM259, RP11-213G2.5, CEP131, OR51A3P, PLEKHG5, ACIN1, LRRC4B, RNF44, TMEM132A, MRPS21P7, NR2F1, NPAS4, TBC1D3L, NUP58P1, MEX3D, ABCA2, CAPN10, HOXD11, PDZD7, EHMT2, IFT140, NAB2,
HOXA2, AUTS2, FO538757.1, PTMS, CTXN1, LTBP4, RCE1, RP13-395E19.2, IQCN, CDK11A, AC009336.19, TTC24, RRP7BP, SOBP, RP11-1212A22.4, GDNF, RP11-524C21.1, CRABP2, ELOBP4, LCAT, WASH3P, PIDD1, NPHP4, HOXA4, SOX12,
ATXN2L, CHTF18, YJEFN3, SPSB3, MPP3, MUS81, SNRNP70, OR6V1, PDCD7, NTN5, OBP2A, RCOR2, AC139712.2, AKAP17A, MED25, LUC7L, AL513523.1, AL513523.2, NPIPB11, DMWD, CPSF1, AC083822.2, MYO15A, SMARCD3, BRICD5,
MTSS2, ZFPM1, RP11-274B21.3, KNDC1, TEAD2, TMEM240, CDH20, PHRF1, CHKB, GRIK5, GARIN5B, RP11-129O7.2, GS1-124K5.10, RAB40C, HOXB6, HOXC9, KCNH2, PI4KAP1, MAMSTR, ZNF276, ST6GALNAC4P1, CDAN1, ZNF219, CITED1, CCT8L1P

Transcription factor: GTF2IRD1 (GTF2I repeat domain containing 1)
